Gene set: TG(22:1(13Z)/22:2(13Z,16Z)/18:4(6Z,9Z,12Z,15Z))
Species: Homo sapiens
Database: Harmonizome dataset HMDB Metabolites of Enzymes
Link: http://www.hmdb.ca/metabolites/HMDB51759
Set type: metabolite
Association: protein-metabolite associations by manual literature curation
Measurement: association by literature curation

Genes (34):
APOA1, APOA4, APOA5, APOB, APOC3, APOE, CD36, CEL, CES1, CETP, CPT1A, CPT1B, CPT2, DGAT1, DGAT2, LIPA, LIPC, LIPE, LIPF, LIPG, LPL, MGLL, MOGAT1, MOGAT2, MOGAT3,
MTTP, P4HB, PLB1, PNLIP, PNLIPRP1, PNLIPRP2, PNPLA3, PNPLA4, SLC27A1
